Organism: Mus musculus
Source: Enrichr
Each entry lists genes associated with a phenotype.

Vpreb1a, Pou2af1, Btk, Blnk, Rag2 (MP:0002403 abnormal pre-B cell morphology)
Kmt2e, Spi1, Plscr1, Mir223, Cebpe, Mecom, Lbr, Git2 (MP:0002415 abnormal neutrophil differentiation)
Tsc22d3, Ifng, Il2 (MP:0002425 altered susceptibility to autoimmune disorder)
Il6, Mir155, Ebi3, Tbx21, Nfkbiz, Fbn1 (MP:0002433 abnormal T-helper 1 cell morphology)
Rxra, Ebi3, Clec10a, Hivep2, Lat (MP:0002434 abnormal T-helper 2 cell morphology)
Prkch, Pla2g2d, Tnip1, Prkcq, Lcp2, Coro1a, Lat (MP:0002435 abnormal effector T cell morphology)
Lgals3, Tbx21, Slc39a3, Serpinb9, Psmb9, Psmb10 (MP:0002436 abnormal CD8-positive, alpha-beta cytotoxic T cell morphology)
Bcl2l11, Tnip1, Nfil3, Ptpn6, Jak1, Lat, Igk-J (MP:0002439 abnormal plasma cell morphology)
Cpn1, Ighm, Cd59a, Prkdc, Tnip1, Masp2, Cfp, Cd55 (MP:0002471 abnormal complement pathway)
Cfd, Cpb2, Masp1, Cfp, Cd55, C3 (MP:0002472 impaired complement alternative pathway)
Ighm, Prkdc, Cfp, Jchain, Cfb (MP:0002473 impaired complement classical pathway)
Tnfrsf13c, Zfp318, Ccdc171, Btk (MP:0002491 decreased IgD level)
Serpine1, Gcnt1, Trpa1, Lep, Lbp, Lepr, Stat6, Tlr4 (MP:0002498 abnormal acute inflammation)
Chrm3, Kit, Chrm5, Mmp9 (MP:0002503 abnormal histamine physiology)
Vamp8, Tbxa2r, Il13, Ltc4s (MP:0002531 abnormal type I hypersensitivity reaction)
Sell, Ifng, Gadd45g, Laptm5, Mst1r, Sele (MP:0002534 abnormal type IV hypersensitivity reaction)
Opn4, Ncam1, Usp2 (MP:0002558 abnormal circadian period)
Per2, Prokr2, Vipr2, Zfhx3, Per1, Id2, Vip, Clock (MP:0002560 arrhythmic circadian persistence)
Csnk1d, Per1, Rgs16, Cry2, Csnk1e, Fbxl3, Clock (MP:0002562 prolonged circadian period)
Per2, Mtnr1a, Id2, Syt10, Nr1d1, Clock (MP:0002564 advanced circadian phase)
Phlpp1, Naglu, Bhlhe40, Bhlhe41, Usp2, Crx, Ngb, Bmal1 (MP:0002565 delayed circadian phase)
Ccr2, CCL13, Npy2r, Cacna1b, Drd2, Mpdz (MP:0002570 alcohol aversion)
Grem2, Gja1, Enam, Sp6, Ltbp3, Agpat2, Mmp20, Amelx (MP:0002577 reduced enamel thickness)
Foxe3, Pxdn, Agps, Abi2, Nrcam, Cryab, Ank2, Lgr4 (MP:0002579 disorganized secondary lens fibers)
Elf5, Nbn, Nf2, Atad3a, Mapk1, Nanog, Trim33 (MP:0002583 absent extraembryonic ectoderm)
Lyn, Gprc5c, Col17a1, Rfx6, Alox15, Enpp3, Ikzf1, Kras (MP:0002606 increased basophil cell number)
Ccr2, Lgals3, Spi1, CCL13, Ccl7, Gfi1 (MP:0002620 abnormal monocyte morphology)
Vangl2, Gfi1, Cacng2, Ankrd6, Pou4f3 (MP:0002623 abnormal vestibular hair cell morphology)
Mos, Pten, Hivep3 (MP:0002627 increased teratoma incidence)
Pomc, Slc6a1, Htr6, Drd4 (MP:0002629 hyperactivity elicited by ethanol administration)
Mesp2, THUMPD3-AS1, T, Wnt3a, Nog, Dvl2 (MP:0002632 vestigial tail)
Ccdc88a, Fzd3, Dvl1, Tmem108, Sp4, Atp13a5, Pomk, Slc6a1 (MP:0002635 reduced sensorimotor gating)
Maf, Ntrk2, Opn4, Pank2, Eva1c, Rab18 (MP:0002638 abnormal pupillary reflex)
Enam, Nectin1, Fam20a, Mmp20 (MP:0002649 abnormal enamel rod pattern)
Sox2, Hydin, Vax1 (MP:0002653 abnormal ependyma morphology)
Serpinc1, Ccng1, Pcsk9, Fah (MP:0002658 abnormal liver regeneration)
Prop1, Ndst1, Six6, Ghrh, Hes1, Pitx2, Disp1 (MP:0002659 pituitary gland hypoplasia)
Pax8, Fshr, Slc4a2 (MP:0002661 abnormal corpus epididymis morphology)
Ar, Hoxa10, Foxp3 (MP:0002670 absent scrotum)
Vamp8, Ift88, Wfs1, Cckar, Sytl1, Pax4, Slc26a6 (MP:0002694 abnormal pancreas secretion)

Collection: MGI Mammalian Phenotype 2017
